Organism: Homo sapiens
Source: Human Phenotype Ontology gene annotations

Genes with this phenotype in their diseases (1):
- GDF5 (growth differentiation factor 5): brachydactyly type C (OMIM:113100, frequent)

Phenotype: Triangular epiphysis of the proximal phalanx of the 3rd finger
A triangular appearance of the epiphysis of the proximal phalanx of the 3rd finger of the hand. This epiphysis is located at the proximal end of the phalanx and is normally nearly flat.
Identifier: HP:0009356
Synonyms: Delta-shaped epiphysis of the proximal phalanx of the 3rd finger; Triangular end part of innermost long bone of the middle finger
Parent terms: is a Abnormality of the epiphysis of the proximal phalanx of the 3rd finger; is a Triangular epiphyses of the 3rd finger; is a Triangular epiphyses of the proximal phalanges of the hand
